Ragged-red muscle fibers
Homo sapiens, DisGeNET, all sources

UMLS: C3275417
Class: Finding

Score 0.1 to 0.3 (59):
SLC25A4, BCS1L, DES, DGUOK, DPAGT1, TYMP, GFPT1, MT-ATP6, MT-ATP8, MT-TC, MT-CO1, MT-CO2, MT-CO3, MT-CYB, MT-ND1, MT-ND2, MT-ND3, MT-ND4, MT-ND5, MT-ND6, NR4A2, MT-TE, MT-TF, MT-TH, MT-TI,
MT-TK, MT-TL1, MT-TL2, MT-TN, MT-TP, MT-TQ, MT-TS1, MT-TS2, MT-TV, MT-TW, MYH7, NEFH, POLG, SDHA, SDHD, SPG7, TK2, PABPN1, AIFM1, POLG2, COQ2, GMPPB, RRM2B, TRMU, TWNK,
CARS2, SLC25A32, ALG2, MGME1, SLC25A26, EARS2, ALG14, CHCHD10, SDHAF1
